# cellular response to cGMP

Organism: Homo sapiens
Source: miEAA, miRPathDB GO Biological process mature

microRNAs (3):
- hsa-miR-1-3p
- hsa-miR-133a-3p
- hsa-miR-133b
